SW1116
Homo sapiens, Harmonizome dataset CCLE Cell Line Gene Mutation Profiles

Set type: cell line
Association: gene-cell line associations by mutation of gene in cell line
Measurement: gene mutation by hybrid capture sequencing

Genes (83):
- ADAM28 (ADAM metallopeptidase domain 28)
- ADAMTS20 (ADAM metallopeptidase with thrombospondin type 1 motif 20)
- AKAP12 (A-kinase anchoring protein 12)
- ALS2 (alsin Rho guanine nucleotide exchange factor ALS2)
- ANAPC5 (anaphase promoting complex subunit 5)
- APC (APC regulator of Wnt signaling pathway)
- ATR (ATR checkpoint kinase)
- BCR (BCR activator of RhoGEF and GTPase)
- BNIP3 (BCL2 interacting protein 3)
- CARD10 (caspase recruitment domain family member 10)
- CATSPERB (catsper channel auxiliary subunit beta)
- CEP43 (centrosomal protein 43)
- CHD1 (chromodomain helicase DNA binding protein 1)
- CLTCL1 (clathrin heavy chain like 1)
- CNTN5 (contactin 5)
- CNTN6 (contactin 6)
- CREB1 (cAMP responsive element binding protein 1)
- CTBP2 (C-terminal binding protein 2)
- DACH1 (dachshund family transcription factor 1)
- DBN1 (drebrin 1)
- EGFR (epidermal growth factor receptor)
- EIF2AK1 (eukaryotic translation initiation factor 2 alpha kinase 1)
- EIF4G1 (eukaryotic translation initiation factor 4 gamma 1)
- EPHA6 (EPH receptor A6)
- ERCC5 (ERCC excision repair 5, endonuclease)
- F8 (coagulation factor VIII)
- FBN1 (fibrillin 1)
- FBN2 (fibrillin 2)
- FBXW7 (F-box and WD repeat domain containing 7)
- FGFR3 (fibroblast growth factor receptor 3)
- FLI1 (Fli-1 proto-oncogene, ETS transcription factor)
- FN1 (fibronectin 1)
- GLI3 (GLI family zinc finger 3)
- GUCY2C (guanylate cyclase 2C)
- HIF1A (hypoxia inducible factor 1 subunit alpha)
- HMGA2 (high mobility group AT-hook 2)
- HNF1A (HNF1 homeobox A)
- ILK (integrin linked kinase)
- ITPR2 (inositol 1,4,5-trisphosphate receptor type 2)
- JAK1 (Janus kinase 1)
- JARID2 (jumonji and AT-rich interaction domain containing 2)
- KRAS (KRas proto-oncogene, GTPase)
- LRP1B (LDL receptor related protein 1B)
- MAML2 (mastermind like transcriptional coactivator 2)
- MAML3 (mastermind like transcriptional coactivator 3)
- MAP3K1 (mitogen-activated protein kinase kinase kinase 1)
- MAP3K14 (mitogen-activated protein kinase kinase kinase 14)
- MAP3K20 (mitogen-activated protein kinase kinase kinase 20)
- MECOM (MDS1 and EVI1 complex locus)
- NCAM1 (neural cell adhesion molecule 1)
- NEK3 (NIMA related kinase 3)
- NEK9 (NIMA related kinase 9)
- NR1H2 (nuclear receptor subfamily 1 group H member 2)
- NSD3 (nuclear receptor binding SET domain protein 3)
- NUAK1 (NUAK family kinase 1)
- PATZ1 (POZ/BTB and AT hook containing zinc finger 1)
- PAX3 (paired box 3)
- PIK3C2G (phosphatidylinositol-4-phosphate 3-kinase catalytic subunit type 2 gamma)
- PREX2 (phosphatidylinositol-3,4,5-trisphosphate dependent Rac exchange factor 2)
- PRKDC (protein kinase, DNA-activated, catalytic subunit)
- PTPRU (protein tyrosine phosphatase receptor type U)
- RANBP17 (RAN binding protein 17)
- RAPGEF2 (Rap guanine nucleotide exchange factor 2)
- RPS6KA5 (ribosomal protein S6 kinase A5)
- SPEG (striated muscle enriched protein kinase)
- STAT5A (signal transducer and activator of transcription 5A)
- STK31 (serine/threonine kinase 31)
- TCF21 (transcription factor 21)
- TEC (tec protein tyrosine kinase)
- TIAM1 (TIAM Rac1 associated GEF 1)
- TLK1 (tousled like kinase 1)
- TMEM123 (transmembrane protein 123)
- TP53 (tumor protein p53)
- TP63 (tumor protein p63)
- TPM3 (tropomyosin 3)
- TRIM33 (tripartite motif containing 33)
- TRPS1 (transcriptional repressor GATA binding 1)
- TSC1 (TSC complex subunit 1)
- TTN (titin)
- TXK (TXK tyrosine kinase)
- VEGFC (vascular endothelial growth factor C)
- ZNF423 (zinc finger protein 423)
- ZNF608 (zinc finger protein 608)
